Organism: Danio rerio
Source: ZFIN single-gene phenotypes, by affected structure or process
Aspect: biological process

Genes whose perturbation gives this phenotype (1):
- wnt16 (wingless-type MMTV integration site family, member 16): (decreased process quality) rk8Tg; sq9Tg + MO1-wnt16 ZDB-PUB-170708-7

Further genes annotated to more specific terms (3):
kcnk5b, barx1, disp1

Phenotype: embryonic skeletal joint development
The process, occurring during the embryonic phase, whose specific outcome is the progression of the skeletal joints over time, from formation to mature structure.
Identifier: GO:0072498
Parent terms: is a embryonic skeletal system development
Child terms with annotated genes: embryonic skeletal joint morphogenesis (3)
